Organism: Mus musculus
Source: Alliance of Genome Resources disease annotations
Evidence codes: IEA electronic annotation

Associated genes (1):
- Htra1 (HtrA serine peptidase 1): implicated via orthology, IEA based on HTRA1 (Hsa)

Disease: autosomal dominant cerebral arteriopathy with subcortical infarcts and leukoencephalopathy 2
A CADASIL characterized by stroke, transient ischemic attacks, cognitive impairment, dementia, balance impairment, gait disturbance, headaches, and/or seizures associated with early confluent or confluent diffuse white matter hyperintensities that has material basis in heterozygous mutation in the HTRA1 gene on chromosome 10q26.
Identifier: DOID:0111036
Synonyms: autosomal dominant cerebral arteriopathy with subcortical infarcts and leukoencephalopathy type 2; CADASIL 2; CEREBRAL ARTERIOPATHY, AUTOSOMAL DOMINANT, WITH SUBCORTICAL INFARCTS AND LEUKOENCEPHALOPATHY, TYPE 2; CEREBRAL ARTERIOPATHY WITH SUBCORTICAL INFARCTS AND LEUKOENCEPHALOPATHY 2; HTRA1-RELATED AUTOSOMAL DOMINANT CEREBRAL SMALL VESSEL DISEASE
Parent terms: is a autosomal dominant disease; is a CADASIL
